Set: long WBPhenotype:0000022
Species: Caenorhabditis elegans
Database: WormEnrichr library Phenotypes WormBase 2018
Set type: genes associated with a phenotype

Genes (191):
21ur-13027, 21ur-14233, acr-2, acr-7, acy-2, ahcy-1, algn-2, ani-2, apb-1, attf-3, C02D4.9, C06G1.1, C15C8.6, C15C8.8, C27A2.12, C29E6.8, C50B6.13, cacn-1, calm-1, capg-1, cdc-37, ceh-16, ceh-24, cept-2, cki-1,
clec-41, clpf-1, cox-6C, crim-1, cul-1, cyb-2.1, cyb-2.2, cyk-1, daf-12, dnc-1, eat-1, ect-2, egg-6, egl-1, egl-10, egl-13, egl-14, egl-15, egl-18, egl-19, egl-2, egl-21, egl-24, egl-31, egl-32,
egl-33, egl-36, egl-37, egl-4, egl-40, egl-44, egl-46, egl-47, egl-49, egl-5, egl-7, elac-2, ell-1, emb-13, emb-18, emb-26, ets-10, F59G1.10, F59G1.12, F59G1.13, F59G1.4, flp-12, flp-16, flp-18, flp-21,
flp-25, flp-33, glrx-5, gls-1, gon-14, gpa-10, gpa-11, gpa-13, gpa-14, gpa-15, gpa-17, gpa-5, gpa-7, gpa-8, gpa-9, gpb-2, gtbp-1, hda-4, hrpa-1, imp-2, ins-16, ints-2, jph-1, K08F4.3, K09E4.1,
K11G12.9, kca-1, kin-19, let-413, let-522, lev-11, lev-8, lin-17, lin-23, lin-3, lin-31, lin-4, lnp-1, lon-1, lon-2, lon-3, lon-8, M04F3.6, mec-10, mir-124, mod-1, mpk-1, mrpl-2, nas-37, ned-8,
nhr-95, npp-21, nsun-1, ostb-1, pas-1, pdk-1, pigt-1, pkc-1, prp-6, prx-6, rax-2, rbx-1, rfth-1, rheb-1, ribo-1, rpb-12, rpl-22, rps-27A, rpt-6, sams-1, sec-62, sem-5, ser-1, ser-2, ser-5,
ser-6, ser-7, skr-1, snf-11, sop-2, sor-1, sor-3, spcs-2, spd-1, sqt-1, sqt-3, stt-3, sup-9, T19A6.1, taf-9, tdc-1, tph-1, tpst-1, trp-4, trpa-1, trpl-2, tyra-3, unc-103, unc-115, unc-15,
unc-22, unc-31, unc-36, unc-59, unc-93, vps-53, xpa-1, Y37H9A.5, Y53F4B.6, Y54G9A.5, Y54G9A.7, Y67A10A.3, Y82E9BR.10, zip-10, ZK1290.18, ztf-23
